Organism: Homo sapiens
Source: Enrichr library Rare Diseases GeneRIF ARCHS4 Predictions
Set type: genes associated with a disease
Resource: https://www.ncbi.nlm.nih.gov/gene/about-generif

Genes (200):
TBXAS1, CLEC4D, TREM1, CHST11, LYN, PIK3R5, ADA2, FCER1G, LILRB3, IRAK3, MYO1F, C5AR1, TLR4, VSIR, HCAR2, ALOX5, NPL, STK40, AQP9, HLA-A, THEMIS2, CSF2RB, CD4, VASP, SBNO2,
LHFPL2, PPM1M, PSAP, OSCAR, TRIM25, TLR1, OLR1, CYP27A1, HCK, TLR8, SIRPA, MPEG1, MS4A7, OGFR, GRN, CD14, PTAFR, RHOG, SHKBP1, MYO9B, PLEKHO2, IL6R, IL17RA, SLC11A1, VSIG4,
CYBA, DOK3, SIGLEC14, BCL3, SIGLEC1, CTSH, TNFAIP2, AP5B1, FERMT3, ADAM8, AC018755.18, CHST15, CTSS, TOM1, SIRPB1, CTSB, NCF1, ICAM1, ADGRE2, STX11, AOAH, GPR84, LAMP1, RPS6KA1, EMILIN2,
ELF4, TYROBP, PILRA, CD68, P2RY13, UNC93B1, TCIRG1, HK3, NOD2, CYTH4, CREG1, CAPG, ARAP1, AIF1, TBC1D2, CD163, FPR3, MAN2B1, EHD1, NCF4, S100A11, TYMP, LITAF, RELT, SIGLEC9,
NADK, LAPTM5, AMPD3, SLC15A3, ARRB2, NCF2, TWF2, NPC2, OAZ1, CTSZ, FMNL1, CTSL, RAB20, TSPO, GLIPR2, CCR5, CEBPB, COTL1, IFNGR2, IFI30, NCF1B, HCLS1, IRAK2, APOBR, LILRB2,
ZC3H12A, NFAM1, GPX1, CLEC7A, SQOR, MYD88, NLRC4, LGALS9, CXCL3, PFKFB3, LILRB4, FTH1, MAPKAPK2, GAA, TNFRSF1A, ITGAM, ACP5, CTSD, TMEM127, MARCO, ITGAX, CCRL2, GMIP, IER3, CYBB,
EHBP1L1, CCR1, PPP1R18, RAB5C, EMP3, PTPRE, MGAT1, NAMPT, GRINA, PLAUR, PGLYRP1, RNF19B, TNFSF13, FGR, ACSL1, ELL, PTGS2, TNFRSF1B, CXCL16, GNAI2, LRRC25, TREML4, STXBP2, IL1B, TNIP1,
LILRA6, EFHD2, PRKCD, NINJ1, IGSF6, CD300LB, FPR2, PLBD1, CLEC4E, SPI1, SLC43A2, C3AR1, CLEC5A, FCGRT, PIK3AP1, RNF149, ADGRG3, CEACAM3, SLC6A6, MAP2K3, CSF1R, SIGLEC5, PPIF, FTL, GM2A

Gene list: Mycobacterium Marinum
